motor activity
Homo sapiens, miEAA, miRPathDB GO Molecular function mature

microRNAs (3):
hsa-miR-92a-3p, hsa-miR-6821-5p, hsa-miR-1296-5p
